# pheochromocytoma/paraganglioma syndrome 2

Organism: Caenorhabditis elegans
Source: Alliance of Genome Resources disease annotations
Evidence codes: IEA electronic annotation

A paraganglioma characterized by the development of neuroendocrine tumors, usually in adulthood that has material_basis_in heterozygous mutation in the SDHAF2 gene.

Associated genes (1):
- Y57A10A.29 (Succinate dehydrogenase assembly factor 2, mitochondrial): implicated via orthology, IEA based on SDHAF2 (Hsa)

Identifier: DOID:0061217
Synonyms: familial glomus tumors 2; Paragangliomas 2; PGL2; PPGL2
Parent terms: is a Hereditary Paraganglioma-Pheochromocytoma Syndromes
